Organism: Homo sapiens
Source: Enrichr library Elsevier Pathway Collection
Set type: genes taking part in a curated pathway
Resource: http://www.transgene.ru/disease-pathways/

Genes (28):
GNAS, ADORA2B, AQP1, TLR2, MYD88, RACK1, ANXA2, ASIC3, P2RY2, ADRB2, TLR4, CXCL8, TNF, PLCB1, NOS3, DEFB1, ARG1, CFTR, AQP4, ITPR1, EZR, PRKAA1, S100A10, PRKCE, NHERF1,
AQP5, GNAQ, AQP3

Gene list: CFTR Related Ion-Channel Dysfunction in Cystic Fibrosis Airway Epithelium (Class III Mutations)
